Organism: Homo sapiens
Source: DSigDB
Evidence: approved drug, PubChem bioassay activity

Targets (1):
- SLC6A2 (solute carrier family 6 member 2)

Compound: Phentermine hydrochloride
